microRNA set: Parkinson Disease
Species: Homo sapiens
Database: miEAA, MNDR precursor

microRNAs (12):
hsa-mir-371a, hsa-mir-664a, hsa-mir-124-3, hsa-mir-486-1, hsa-mir-1184-1, hsa-mir-509-1, hsa-mir-1972-1, hsa-mir-203a, hsa-mir-151a, hsa-mir-451a, hsa-mir-124-2, hsa-mir-663a
